Organism: Homo sapiens
Source: DISEASES (Jensen lab), knowledge channel; confidence from 1 to 5

Genes annotated directly (1):
- FLNA (filamin A): confidence 5, MedlinePlus

Term: otopalatodigital syndrome type 2
An otopalatodigital syndrome spectrum disorder characterized by disabling skeletal anomalies and variable malformations in the hindbrain, heart, intestines, and kidneys that frequently lead to perinatal death in males and less severe phenotypes in females that has material basis in hemizygous or heterozygous mutation in exons 3, 4, or 5 in males or exons 28 or 29 in females of the FLNA gene on chromosome Xq28.
Identifier: DOID:0111784
Synonyms: Andre syndrome; Faciopalatoosseous syndrome; FPO; OPD2; OPD II Syndrome; OPD Syndrome 2
Parent terms: is a X-linked dominant disease; is a otopalatodigital syndrome spectrum disorder
